MID2
Saccharomyces cerevisiae, YeastEnrichr library PPI Hubs BioGRID 2018

Set type: interaction partners of the named gene

Genes (77):
- TPO1 (polyamine transporter TPO1)
- HEK2 (Hek2p)
- MEP3 (ammonium permease MEP3)
- YGL108C (uncharacterized protein)
- GIN4 (protein kinase GIN4)
- CCR4 (CCR4-NOT core exoribonuclease subunit CCR4)
- PUF2 (Puf2p)
- PIN2 (Pin2p)
- SQT1 (Sqt1p)
- SLM1 (phosphatidylinositol 4,5-bisphosphate-binding protein)
- TCB3 (Tcb3p)
- SMI1 (Smi1p)
- RIM1 (Rim1p)
- YGL176C (uncharacterized protein)
- RSN1 (Rsn1p)
- PRP4 (U4/U6-U5 snRNP complex subunit PRP4)
- EFR3 (Efr3p)
- MYO5 (myosin 5)
- ROM2 (Rho family guanine nucleotide exchange factor ROM2)
- YOR1 (ATP-binding cassette transporter YOR1)
- MAM33 (Mam33p)
- SHE2 (She2p)
- MHR1 (mitochondrial 54S ribosomal protein mL67 MHR1)
- OLE1 (stearoyl-CoA 9-desaturase)
- CAF40 (CCR4-NOT core subunit CAF40)
- PAC1 (Pac1p)
- VHT1 (Vht1p)
- YLR108C (uncharacterized protein)
- SDS23 (Sds23p)
- QDR2 (cation transporter)
- PEP12 (SNAP receptor PEP12)
- PPZ1 (salt homeostasis regulator)
- APM4 (Apm4p)
- DNF2 (aminophospholipid-translocating P4-type ATPase DNF2)
- BIT61 (Bit61p)
- FTR1 (high-affinity iron permease FTR1)
- FMP45 (Fmp45p)
- SFK1 (Sfk1p)
- WHI3 (mRNA-binding protein WHI3)
- MID2 (Mid2p)
- SPP382 (mRNA splicing protein SPP382)
- WSC2 (Wsc2p)
- OSH7 (oxysterol-binding protein related protein OSH7)
- PMA1 (H(+)-exporting P2-type ATPase PMA1)
- ISU2 (putative iron-binding protein ISU2)
- LSP1 (lipid-binding protein LSP1)
- ISW1 (chromatin-remodeling ATPase ISW1)
- FPS1 (Fps1p)
- ENA2 (Na(+)-exporting P-type ATPase ENA2)
- DYN3 (dynein light intermediate chain)
- WSC3 (Wsc3p)
- BGL2 (glucan 1,3-beta-glucosidase)
- UBC5 (E2 ubiquitin-conjugating protein UBC5)
- PST2 (flavodoxin-like fold family protein)
- ITR1 (myo-inositol transporter ITR1)
- MAK31 (Mak31p)
- HSP30 (Hsp30p)
- TPO4 (Tpo4p)
- TPO2 (spermine transporter)
- FES1 (Hsp70 nucleotide exchange factor FES1)
- PDR12 (ATP-binding cassette multidrug transporter PDR12)
- HXT1 (hexose transporter HXT1)
- ERG11 (sterol 14-demethylase)
- GAS1 (1,3-beta-glucanosyltransferase GAS1)
- GCD7 (translation initiation factor eIF2B subunit beta)
- DHH1 (DExD/H-box ATP-dependent RNA helicase DHH1)
- SYP1 (Syp1p)
- GPA2 (guanine nucleotide-binding protein subunit alpha)
- TEL2 (Tel2p)
- BBC1 (Bbc1p)
- LCB1 (serine C-palmitoyltransferase LCB1)
- HNM1 (Hnm1p)
- ZEO1 (Zeo1p)
- RTS1 (protein phosphatase 2A regulatory subunit RTS1)
- RRD1 (peptidylprolyl isomerase RRD1)
- NAB2 (mRNA-binding protein NAB2)
- MUP1 (Mup1p)
